Organism: Homo sapiens
Source: Harmonizome dataset DepMap CRISPR Gene Dependency
Set type: cell line
Association: gene-cell line associations by sensitivity of cell line to gene knockdown
Measurement: relative cell proliferation

Genes (1016):
RNF122, ZNF358, C4orf33, SYNJ2BP, NR3C1, MYH8, TEX11, STARD3NL, GCG, PLEKHH2, AKAP13, GREM2, CEACAM1, RBM44, ANO5, ZNF813, EMILIN1, BANK1, KRTAP11-1, NRXN3, YY2, GPR63, DCD, WDR13, TRAF3IP2,
SIAE, TP53INP1, TMX4, FAM24B, CLEC7A, INSYN2A, KRTAP22-1, LYSMD2, SAR1B, GPRC6A, CC2D2A, OTOR, ARMCX3, WNT7A, CCNA1, WNT9A, METTL6, CATSPER4, CREBL2, FAM47C, C1orf146, FAM3A, FAM169A, KBTBD6, AHI1,
ZC3H14, LRRTM4, SGMS2, NPTX2, DLC1, STK10, CYP2B6, NUDT7, SPRR4, KALRN, MYO1F, CTSV, CSMD1, ICOS, ZNF620, CUL4B, TANK, LPAR6, ITGA9, CXCL10, CACFD1, KIF6, HNRNPLL, PRAMEF4, MOCOS,
OR2L2, SGSM3, STARD4, STMN4, GALNTL6, HPN, CYP3A4, IGSF10, FYB1, P4HTM, SAMD9L, MAGEB18, PRAF2, GPAM, UGT3A1, ZC3H12B, COL21A1, TAP1, MRAP2, PTPRO, ZRANB3, BCO2, NLRP6, SLN, JADE3,
PPP2R1B, CRACR2A, POU4F1, ADGRB3, COL1A2, HPGDS, TEAD2, GNG2, DYNC2LI1, ZNF329, CCDC62, KRTAP10-10, ZNF579, AGTR1, H2AP, ECHDC3, UBE4A, IFT54, PCDHGC3, EFHD2, DRD3, SERGEF, GPR135, CCDC110, RTL5,
L3MBTL1, SLC23A2, TM4SF20, RAB23, CDKN3, FXR2, MYOZ3, CGRRF1, PCCB, FGB, MFSD11, UGGT2, FAP, PTPRM, H2BW1, CTSC, ACO1, ZMYND10, PMCH, DNAI1, DDX53, NIPAL1, DPF1, ZNF343, DNM3,
RNF24, EPM2A, RAB4A, CIB1, SLC5A10, ZNF727, UCK1, PIWIL2, QRFPR, UTS2B, MMEL1, CEP162, KRTAP19-5, ZNF287, MAP3K5, PPP1R14C, HOXB7, FIBP, OR2T6, PATE1, GPD1, SLC15A3, HELB, MT3, CPXM2,
KIF1A, DRC11, SLC6A15, SPG11, C8orf88, STIM2, SOX15, ALDH5A1, SLC15A1, UBN2, SLC24A2, TECPR2, ABHD13, ZNF726, CDCP1, OR10AG1, CIB2, RWDD1, TMEM200A, TBXA2R, SCARF2, ARHGAP31, ZNF677, ZNF729, MAIP1,
PLXNB2, IRX3, ACOT9, SLC22A13, HCRT, INSR, PRR18, HOXB6, TMEM186, C22orf39, HOXB9, LOXL1, NDFIP2, SNX24, WNT9B, AK8, RARB, LRRC71, EBF3, PTPRA, MST1R, SLC35G2, FGF20, TMEM128, MTFP1,
TSPAN3, OVCA2, TAS2R20, SORBS2, CCDC38, EVC, VWA5B2, IL17RD, PLAU, RBM20, MYO1C, GPR18, NME7, PEAK1, NT5DC1, BICD1, NETO2, CBLL2, MYOF, CDX4, PTGS2, C3, SSC5D, CYGB, THEMIS2,
FKBP7, OR1L6, MAGEE2, FLRT2, ZIC5, TBC1D10B, TFF2, LY96, IFIT3, PGF, LORICRIN, TBX3, OR5M11, CHPF2, TAS2R30, TPP2, DPY19L3, ABTB2, SNAI2, HFM1, ZFP82, AEBP1, RGS11, HOXD1, OR8D4,
ZNF776, GUF1, ERCC6L2, FGL1, ZNF586, SAMD3, TBX4, TAS2R14, DUSP28, ARFGEF1, UBQLN3, MYOCD, EDIL3, TAS2R41, CCDC169, CEBPB, NDEL1, DNAJC10, NUDT19, CCDC91, ZNF334, LRRC70, SERTM1, DRC1, NMNAT3,
HOXB5, DEFB131A, G6PC1, BTBD2, GIGYF1, OR51E2, OR4K14, DUSP8, TRDMT1, SGK3, CMTM6, NRK, DGCR6, SPATA24, BZW2, WIPF2, SLC10A5, B3GLCT, ARHGEF15, GNPDA2, TTC8, IFIT2, CCDC160, CBX5, HOXA9,
GPLD1, MLH3, KBTBD7, HSBP1L1, CYLC1, HOATZ, NXT2, ZHX2, NHERF1, PPARG, EMILIN3, OR51A7, ERICH1, PLOD3, PANK2, EFCAB14, FAIM, ACOT8, UAP1L1, GYPE, ZC3H6, OR4P4, RXFP3, F2R, MPPED2,
PROP1, POTED, ZNF543, DLX4, AKAP7, ZNF491, SYT8, OR5C1, RHOBTB1, ME3, RAD21L1, IL23R, XIRP2, KCNK12, GRID2IP, TTC3, TSGA10, HTATIP2, TPSD1, TOPORS, NACC2, PSORS1C1, SYT16, LGALS8, COL4A1,
ROBO2, TAFA1, ANGPT2, CCPG1, LVRN, TRIM47, DNAJC27, GSDMB, NRN1, DNAH2, NUMBL, DNAAF4, TMEM207, SESN3, CST6, KCNIP1, TET2, PDE3A, IDO1, CDK16, RBFOX1, STXBP4, UBXN1, USF2, HESX1,
BBOF1, NKX6-2, SCYL3, ADGRF4, MEX3A, LARP4B, TMEM121B, CPA2, TRMT2B, TNNC2, RIN3, CCDC8, ARAP2, XAGE3, IL1RAPL1, HCN3, TSSK1B, CROCC, PMP2, RUNDC3B, PGRMC1, NME5, ERICH3, PAWR, AKR1C4,
UPK1B, GGCX, MYO16, CEACAM4, H3C12, ZNF235, RILP, APOA5, B3GALT2, NECAP2, ZNF354A, PRKAG2, SNX12, SLC12A6, MYADML2, OTC, AQP5, TRIM6, ARMCX2, PIGG, NEK1, DNAI4, ST8SIA4, MAP9, EPPIN,
TBCEL, H3C1, TMEM115, ADAM7, EDEM2, GPR15LG, GIPC3, GPRIN1, FOS, IL12RB2, ZFR2, CEP20, SYNGR1, ZP4, CD80, ZNF451, CHCHD10, AIF1, PXMP4, PXYLP1, ARHGEF12, IGFLR1, PPM1J, PAPPA, ONECUT2,
METTL27, UNC13D, ATP4A, MGP, CHRNA6, PPP1R12B, SNTB2, COL5A3, SLC14A1, TENT5A, CFAP184, POGLUT3, FZD9, CCL24, CLCN1, DCDC1, RXRA, MTMR3, FYN, USP53, SHC2, SLC43A3, CREG1, TSHZ1, SLC6A14,
SPINK9, MAP1S, IRAK4, FGF11, SIRPB2, SCML2, ZNF471, SERPINB7, MAP1B, IQCH, CDC50B, CDH7, MGARP, ANKRD1, HSF4, NPAP1, ACTA1, SHROOM4, SPOPL, GLRA3, LACTB, DENND2C, CNOT6L, LRRC26, CTSO,
OLIG2, MYH10, HMGCLL1, PCDHB6, CFAP221, KIF21B, CDC25C, NPM3, SDC4, LMOD2, API5, RASSF5, SYDE1, RALB, CACNA1G, SETX, NUTM2G, EPB41, EPCIP, TNFSF9, OPRK1, TXNDC8, SCN10A, OR52A1, XIAP,
ZNF563, PABPN1L, SOX2, FGF17, C1orf226, PLCE1, APLP1, PCDHA11, NXF3, GPATCH2, DCXR, SPACA9, GUCY1B1, SERPINA10, ZNF790, SLK, DNAJB9, PPFIA2, CTPS2, LBH, TCEAL3, HLA-B, B3GALT1, HLA-A, CFAP263,
CHN1, PNMA5, MSH3, CENPF, TMEM247, KIF9, KANSL1L, NFE2L2, OR2M4, MMP7, HSPB9, SPATA20, CDC42EP2, PAQR3, SOX17, S100A3, MCTP2, CLGN, KIAA1549, RAB33A, RDM1, ME1, SFMBT2, NAV3, ANKRD30A,
TENM3, CLCC1, PHKG2, HES7, AMHR2, MTMR2, BTBD7, HAS3, SMIM7, SESTD1, A2ML1, UBE2E3, RBM43, FABP4, LYVE1, NAA38, ENPEP, TRIM49D1, LAYN, TIGAR, PELI1, LRRC1, PIGN, ZNF486, CRISP3,
TRIM31, MATN4, ATP5MK, ARSB, PANX2, ABCA3, DOCK5, DUSP19, GPX8, H3C6, BATF2, TCN1, ETV1, LTAP1, TMEM50A, VSTM2B, GNRH1, PYHIN1, TRIM9, FAM117A, SEMA3A, TRPC1, SLC46A2, PGBDF, SH3GLB1,
BCL2A1, PABIR2, LPO, WDR53, FAM110B, H2AC25, CASP1, CCDC15, IL6ST, ZNF75D, KCNK18, CAMK4, KCNJ9, ASB8, CTTNBP2NL, EVI5L, LDLRAD3, CHRNA10, RAPGEF5, NIPSNAP1, SRR, PPP2R5B, TTC21B, CAVIN4, PRF1,
CA9, CD40, MAP3K6, SVBP, UNC119B, JAKMIP2, SELENOM, OR2H1, TMCC2, LRRC46, MEST, TTC33, TEX13B, GGH, KRTAP24-1, RNF133, SERPINF2, PCDHA13, SYT6, LEPROTL1, CNGB3, AIF1L, PCDH15, CAMK2N1, HTRA1,
ALPK2, RBM15B, ZNF610, EPDR1, WNK3, PAM, UTF1, IL20RA, CISH, OR51D1, EFEMP1, OSTF1, DNAH12, KCNG4, LRP1B, CCIN, SAPCD2, C1QTNF1, UBE2Q2, FASLG, SOX8, GLYR1, IFNGR2, ELAVL2, SHLD2,
TGM4, PLPP2, SERPIND1, CAMK1D, TLCD4, ZNF560, CFH, OR4S2, ORAI2, CEMP1, RRP36, FABP2, CD1A, MGST3, CSTA, HLA-DOB, RPRML, GRK3, C6orf62, FAM78B, HNF4A, ADCYAP1R1, MLLT6, SMTN, DLG4,
KAT2B, MARK3, CCDC70, LDHC, CTLA4, LAMC2, ZBTB33, XKR8, ADPGK, ATP5MC3, KCND2, TBC1D24, CAMK2D, PRRG4, FAM229A, EGFL7, NKX2-4, TOR1A, MICAL2, OR8U1, ADORA2A, SLC5A4, LST1, TSHB, SLC25A29,
KIF1B, CATSPERB, FGF13, RRBP1, MN1, ANKRD33B, C8orf82, OR2T2, PCIF1, VPS26B, TMEM63B, TMPRSS9, FABP7, USP26, ARHGAP27, NLRP7, RTL3, EZH1, DNM1, OPA3, OR6C65, GPR12, ZGRF1, SPA17, RDX,
LY9, RNF141, PGAP3, SLFN12, PBX4, ABHD5, WTIP, PDP1, IMPACT, NDUFA12, TTYH1, NDP, HEATR5B, BTN1A1, MAMSTR, SFRP5, SLC5A1, AMPD2, CCDC7, NT5C1A, SDF2L1, SETD7, RASGRP4, ATP8A2, PALLD,
NPB, RIMS1, RHPN1, EMILIN2, CCDC87, SPACA1, PHF20, TWF1, ENKD1, OCIAD2, LAMC1, DNAJC16, SLC25A17, PIK3C2G, NID1, SH2D3A, MAPK13, CTRB2, EIF4ENIF1, ACBD3, MIER3, AMPD3, GPR83, TRIQK, OR5H15,
CRX, NAPEPLD, GPM6B, KIAA0586, PGK2, RALBP1, SLC9C2, DNAJC30, CD164L2, ZIC4, TMEM254, SWI5, CDH8, LINGO3, ULK2, MNS1, SLC16A13, PAQR8, GH2, CFTR, SFT2D2, SLC16A4, BEST4, OR10G4, SMAD9,
FGFR1OP2, WDSUB1, HSPBP1, CC2D2B, WFDC1, PPCS, BNIP3, RCOR3, PATL2, FOXO4, TMEM63A, ZCCHC4, ZPBP, RAVER2, BMP1, PTCD2, MAP3K20, LRRC8E, ENPP1, MAP7D1, EYA1, ASB6, ELMOD1, ABHD16A, SFTPC,
DCP1B, RNF32, HS3ST3B1, PFN4, NAV1, OR5T3, CHTF18, ATG4A, SP4, IFNL1, SP5, ZP2, IL9, STRC, GBP2, UGT1A7, SIGLEC1, PCED1A, WIPF3, MSH5, TRMU, IL26, PLSCR2, PCDHB15, KPNA5,
UBE2Z, IFIT5, PARP15, ZNF22, URGCP, PAK3, ST3GAL2, EPC2, ZFYVE21, RIMKLA, NCOA5, RITA1, SLC2A12, AKAP8L, LIN9, RC3H1, KRTCAP3, PAGR1, IGFBP4, NLRP14, CFAP47, MAGEE1, IBTK, CAPN1, VEPH1,
TCL1A, AP1S2, DUSP16, KITLG, PARD3B, ANKRD54, TMEM273, FRMPD4, GBP1, SENP1, ZNF382, ACSF3, HERC5, PABIR1, GPR82, DYNLT3, ZNF44, STAT5A, ADO, HNRNPDL, APOBEC3B, SLC48A1, MERTK, TEX12, VAPB,
PEX6, RWDD3, KICS2, AFM, ZNF417, FHIT, SMCR8, ITGBL1, DCST2, TFR2, PHLDB1, ELFN2, GGACT, SPMIP3, VIP, PMAIP1, PARPBP, OR52N4, ZBP1, SGCD, CHMP2B, OTP, ZNF687, DEPTOR, REV3L,
CFAP44, FGFBP3, AP5M1, TLR10, CYP11A1, PTH2, TPST2, ALDH3A2, SEL1L2, CRB1, TMEM178A, PSAT1, SLC9A6, RSAD1, BCHE, NOD2

Gene set: PACADD188
Pancreatic Adenocarcinoma cell line (Cancer Dependency Map)
Link: https://depmap.org/portal/cell_line/ACH-001382
